Regulon: BEH2 binding targets
Species: Arabidopsis thaliana
Database: Plant Cistrome DAP-seq (O'Malley et al. 2016)
Family: BZR
Product: BES1/BZR1 homolog 2
GEO sample: GSM1925159
Assay: DAP-seq on native, methylated leaf genomic DNA
Peaks: 6039
Target rule: peak summit from 1,000 bp upstream to 200 bp downstream of the gene start

Genes with a peak near their start (2725):
UGT78D3, LSM6B, AT5G01170, AT4G29420, AT3G42725, OTLD1, AT1G52990, AT4G27510, AT3G21805, SPS3F, AT4G16970, AT3G25716, ROC5, CYP707A3, AT1G19970, AT2G01275, WRKY35, AT3G59765, AT1G65570, Cpn60beta3, AT3G51370, AT5G48775, KEA3, MT2B, JAZ6,
AT1G29790, AT2G43320, AT2G47660, AIR12, AT1G22600, AT2G04046, CSY3, AT2G03700, AT1G71080, AT1G49610, AT1G04670, LIG6, AT4G10845, AT4G23103, SYN1, AT4G22730, AT2G32020, EMB3147, AT2G24592, OLEO3, AT3G50990, RAP2.6, AT4G12840, AT5G36920, AT4G36032,
AT5G20000, ILP1, AT3G43110, LOG6, RLP31, ASN1, MIR396b, MAP65-2, AT5G10950, AT4G32610, AT5G51360, AT4G28088, AT1G04425, AT2G44360, AT5G03140, NDF5, IP5PII, AT2G38610, PI4K GAMMA 1, SAMBA, SDR5, AT3G15520, AT4G32924, AT2G20870, MGP2,
FEI2, CKX5, AT1G22320, AT5G19120, AT5G41280, AT1G50440, EDA6, SK13, AT1G05840, CBF2, AT2G38304, AT3G59052, BAM2, TUB7, AT1G23750, SIP3, AT1G75140, ISA1, AT2G30766, AT5G66985, AT4G28290, BAG1, AT1G55220, RABG3d, LCD1,
AT4G01270, MYB116, AT3G15605, AT4G30250, DES-1-LIKE, AT5G15845, RD26, ROPGEF4, AT5G11620, AT3G62630, AT3G51130, AT1G02816, ASY3, P5CR, AT1G02210, AT3G44100, AT5G36210, PHS1, AT1G67365, CYP96A15, AUR2, P1R3, CNGC15, WRKY43, AT2G38660,
AT3G60340, LHCB4.1, AT1G23710, SCL8, AT4G19820, CLE26, SESA5, AT1G02700, AT3G27025, AT1G31270, RVE8, AT5G55840, U2B'', AT4G18680, AT3G12010, AT3G60540, AT3G56370, BHLH92, AT5G64220, HSD5, RIN13, AT5G66050, AT3G27416, AT1G30130, ATOEP16-2,
ERD10, SKIP2, FLA18, SARA1A, AT2G45720, ERF2, PLMT, AT1G62863, AT5G19100, MKK9, MYB29, AT1G52430, AT4G23910, AT5G40860, PGSIP4, AT2G16245, AT2G41150, AT1G53100, AT3G51450, Y14, CPK15, AT3G59650, AT3G53040, AT1G65870, AT3G44704,
UBQ10, POP1, AT3G54804, OPR1, KIN2, AT1G76380, AT3G56200, ABCG1, AT1G19490, BAM7, AT1G50050, AT4G38700, CPSF100, AT2G34810, ALD1, AT3G57680, SPP, AT1G72590, AT1G75070, AT5G03110, AT4G14730, AT1G31410, OFP4, GH9C1, AT3G63480,
AT1G07985, SQD1, ENODL2, AT2G36030, AT4G19730, AT2G42550, AT5G26848, AT5G16800, AT5G13400, EDM2, AT2G05786, CYP707A1, AT5G35660, AT1G59950, SAG101, RKF3, AT5G56100, AT5G67220, AT2G46787, LSU3, GAMMA CAL1, AT1G04290, AT2G29605, THH1, PEX3-1,
IRX14-L, SmD3, AT1G19310, AtLEA4-1, AT1G50060, VRN5, AT1G33350, TIM9, ATECP31, LBD20, SDH2-3, AT4G34540, AT2G42560, AT1G19000, DPE2, AT1G10590, HVA22A, AT3G52955, UPF3, AT1G03810, AT5G53045, AT4G36600, AT4G23840, UGT73B4, AT2G42750,
TUA4, AT1G05340, AT1G50575, ARA-2, SNRK2.7, DVL21, AT2G34990, HSFA1E, AT3G12180, TUA6, AT1G12120, AT5G63700, AT5G19810, HTA7, AT5G47130, AT5G15180, AT1G62220, AT2G26200, CNX3, bHLH38, AT4G13790, AT2G40860, NUDX19, MCA1, AT1G09490,
AT3G05858, AT5G49435, AT5G66053, IAA7, SIR, AT5G26850, CHR4, NAC019, AT3G14870, RKD4, AT3G50850, AT4G16146, AT1G29310, CYP79C1, AT5G07810, AT3G20710, AT3G59490, AT1G14390, AT5G47610, AT5G10190, AT1G60200, AT2G29654, AT1G74450, NDB3, ARPC3,
AT2G24420, GGH2, AT3G62970, AT4G19380, BIM2, GSTU9, AT3G43291, AT2G02160, PYL5, AT4G33467, AT2G21640, PBP1, VIM2, AT1G78150, AT4G01030, CYP709B2, AT5G37340, FMO GS-OX1, AT2G24410, AT3G24840, PSY1, IRX14, AT4G32760, AT4G15120, AT4G12700,
LTP3, JAL33, AT3G61825, AT1G15030, AT3G52220, AT3G17530, AT5G10745, PSBW, AT5G41170, AT4G11560, MS1, FUG1, AT5G18755, AT4G12130, CBF4, ATAF2, AT1G60460, AT3G23570, ATK1, AT3G08890, AT1G26761, AT3G52302, AT4G22870, PYR4, AAE3,
AT1G77680, ERF11, AT3G20340, AT1G33600, AT2G01720, AT1G66890, AT4G19010, AT3G48660, AT3G15780, AT1G62305, FC2, AGL44, VEL1, STE1, AT5G18190, AT3G53670, PSB29, PAP1, AT5G25790, GTG1, AT1G02890, AT2G20805, AT2G34590, AT1G11970, AT4G18815,
AT4G28140, PUMP1, AT3G18950, EMB3113, AT5G60940, ERF-1, AT1G48830, AT3G61827, AT1G53163, AT4G22290, AT1G76220, ASG1, PAHX, AT2G35220, PLAT3, AT3G53170, AT4G28240, AT5G11700, AT2G22340, TPR4, AT2G43018, AT5G06980, AT1G69450, SEP1, XTH24,
HSC70-1, PES2, BRM, AT3G08840, AT2G23790, BAM1, AT2G16230, APS2, CHX20, AT2G22530, AT4G17940, AT3G13277, HSD6, SMO2-1, YSL6, PUM20, AT2G03130, AT5G56190, LIL3:2, AT1G47980, AT4G16650, AT1G27050, LUP2, AT5G14140, AT3G26130,
AT2G01920, AT3G50380, CIPK18, AT2G35820, AT1G77370, BTI2, AT3G15290, RHS6, TBL19, AT2G45590, COR15A, PRK, RAB6A, SKIP16, AT3G03845, AT5G23470, SEP3, AT1G04985, AT3G52210, SRF4, AT5G14980, AT3G24929, AT5G42957, AT3G62260, AT1G20890,
PDV1, LCR44, AT4G27530, AHL18, SUT4, AT1G15165, AT3G54310, AT1G44820, AT5G45690, AT4G30490, AT4G28085, AT3G09590, TPS2, AT1G15045, AT1G61790, AT5G16210, AAE5, dNK, NOXY2, AT1G15320, AT2G37030, FLR1, BRU6, ORA59, AGL101,
BEH3, AT5G39800, HTB2, ABCG33, AT2G22241, AT3G15220, AT5G52070, PIPK10, FAS4, AT3G54460, AT3G03440, AT3G14595, AT5G49280, AT2G40745, ROPGEF1, AT3G09480, PRP40C, PEX10, UMAMIT22, AT3G23910, P5CS1, AT5G45700, LTP4, AT2G48000, CHR1,
SOS1, AT2G25460, iqd32, AT2G38905, AT5G20670, AT3G15940, AT1G75170, AT4G16180, AT5G14500, AT4G30240, AT4G01575, FEI1, AT1G62950, AT3G17580, YLMG2, AT4G22320, TMAC2, AT1G16220, AT2G18340, AT1G62420, CAC3, AT5G07400, IRT1, AT2G41250, HCF136,
PUB43, BLH6, AT5G39790, AT1G27930, GYRB2, CPK6, AT1G14330, AT1G49460, AT4G31070, AT1G20875, AT3G17520, NPX1, HA3, AT3G09280, TET2, CIPK12, ARP8, AT2G44400, AT2G27180, LPPgamma, SKP2B, CLE13, AT5G60010, AT2G43240, AT3G05260,
AT2G45820, AT5G02720, AT1G31050, AT5G04250, AT2G46493, AT2G40530, AT3G60410, DL1E, AT3G05600, LRP1, ACT12, JAZ7, AT4G24100, AT1G14160, SQE3, AT4G01245, AT5G49100, HIPP27, AT1G02575, AT3G59500, DDL, AT5G18180, AT4G23050, SOT18, TFIIIA,
TET4, AT1G56180, AT4G23820, DFC, AT1G18940, AT2G22600, UNE5, AT1G18360, AT2G21130, AFP2, FLA6, Lhca5, AT4G24760, AT1G75770, PGAZAT, MYB85, WRKY75, MIR393b, ENP, ATG6, BARD1, LBD13, DIP2, SKP2A, AT1G74929,
AT2G47350, RALFL2, DGK1, ATMAK3, AT4G02370, GATA1, AT3G25880, AT2G46550, BETA-VPE, AT1G32690, AT1G15830, PUB4, AT2G39260, SWEET14, AT2G05910, OPT3, NGA4, AT4G14315, AT5G53820, AT3G57470, AT3G05500, AT1G33610, BEE1, AT1G67300, AT1G04140,
AT4G32790, SDE3, MIR777, AT2G23110, AT3G15460, AT3G27360, AT1G76240, SESA1, AT1G68440, VPS41, GC5, PRR7, AT3G11150, CAT2, AT1G14950, AT5G52980, SYP41, AT1G69570, AT5G66860, AT5G15175, AT5G43770, AT4G39040, AT3G28690, AT5G40382, GBF3,
AT1G17230, TIFY8, AT5G11420, AT5G03995, MTP11, AT4G02120, AT4G18810, AT5G53270, AT1G19840, AT1G55265, AT4G30975, AT2G38970, NAS2, AT1G19660, NAGK, AT1G12250, CIB1, AT3G56360, TTG2, RSH3, AT1G77100, ERF15, CYP705A23, AT1G27710, AT3G26000,
PTAC2, CYCD3;3, MIR156c, AT3G17250, AT4G24200, PUB29, AT1G77060, AT2G22900, AT1G54870, AT5G09995, AT2G44940, AT3G58640, AT3G60200, AT1G72820, NAP1;4, PRA1.B3, SYP23, AT3G50895, AT5G08505, BRG2, CRA1, TET3, BTI3, PRP1, AT5G57310,
AT2G26380, ASG2, AT1G16290, NAS1, CBF1, AT2G43500, AT2G43945, AT1G76870, MIR858a, AT2G46308, AT1G20670, FAB1A, AT1G77940, RABA5E, AT4G22592, PEI1, TPR15, AT1G54200, SNRK2.1, CYP90D1, WIP4, AT5G07315, AT1G34844, PLP9, AT2G33190,
AT3G08636, IMPA-9, SBP2, AT3G03341, AT4G00872, TUA2, AT2G19180, AT5G45630, AT5G02740, FRI, AT5G14650, AT5G24750, AT3G12012, AT4G21010, AT4G33840, AT1G21440, SIS, AT5G09620, AT2G32150, AT3G63450, EXO70H3, AT2G40120, AT4G11213, AT2G21300, AT2G17860,
AT5G65300, AT2G21510, AT4G18670, AT2G42040, AT1G16210, EDA8, AOX2, AT3G15640, AT3G45420, AT5G13100, NF-YC10, AT4G13590, AT2G45610, MNP, AT2G38025, SAF1, HCF107, AT3G16350, AT4G18950, AT1G33360, NAC062, NTF2A, HDA08, AT5G16120, AT3G18880,
NDPK3, TZP, AMSH2, EDL3, PRXCA, AT4G22180, AT1G18950, AOC3, BZIP28, AT4G30970, AT3G58450, AT1G19140, AT1G20070, GAMT1, AT5G50100, TBP1, AT4G14530, AT1G65000, TT4, NF-YB2, AT5G66810, PP2A-2, AT4G18920, CP12-1, AT1G06210,
AT5G48385, AT5G47420, AT1G03982, ABCC12, PP2-A13, AT1G67850, SD3, AT2G44660, AT3G03680, AT2G38900, AT4G16490, AT2G18780, AT1G19860, AT3G13510, AT5G52430, AT1G63720, AT4G33080, AT2G21380, UGT85A7, ACHT4, CBL1, INT1, AT3G13130, FdC2, AT3G44160,
MGP3, AT5G44540, AT3G54130, AT1G32410, AT5G56380, AT5G51670, AT5G62710, AT3G60730, AT3G53668, AT1G11185, AT2G01023, AT3G20360, LBD39, MAPKKK13, AT3G03280, AT4G11730, SPDS1, AT3G55570, AT5G18200, STZ, BOA, AT5G15420, AT3G11630, AT5G46420, AT1G77200,
AT1G77090, AT1G30580, AT3G04860, IDH-V, AT2G45300, IPT6, ELF5A-3, SLK1, AT1G33170, AT3G03160, AT2G08986, AT2G16980, AT1G26740, AT4G12850, Lhca6, KPHMT1, SAMDC, AT3G07250, AT1G50580, AT3G03290, AT3G26440, AT5G58100, ftsh4, AT1G20870, CYTC-2,
UGT85A2, AT2G35840, PSAH-1, TIL, AT3G51180, AT3G27210, MIR168a, SAR1, AT3G53380, AT5G05985, AT1G80250, AT5G48610, COR27, PMSR1, AK-HSDH I, AT1G48840, SIP4, TPPF, PRP2, GT2, U2AF35B, NCED5, AT2G20250, A/N-InvB, NAC014,
S6K2, MKK10, FLA8, AT3G29310, AT2G01130, AT4G39361, MAPR4, AT1G27670, AT1G77770, ACR1, TXND9, AT4G11876, AKR4C10, TOZ, AT3G48230, AT1G55615, AT5G04920, VIM5, AT5G16990, AT5G26200, ALY1, AT3G21371, AT1G74860, AT1G19530, AT4G17420,
AT4G40065, AT4G27130, AT4G22120, AT2G36650, PYL1, SYP61, MPK9, SCPL49, AT3G51400, AT1G73660, ASL1, AT3G15909, AT3G12320, AT3G12000, LBD14, RLP29, CHY1, ckl12, AT5G49152, AT3G52470, AT1G11960, RRTF1, HAI1, AT3G54366, ICK1,
AT1G79100, AT3G44713, AT3G04640, APX3, AT5G51812, AT1G21670, ENOC, PDLP4, AT1G07740, PYL7, FEZ, AT4G01150, AT1G07080, KCO2, PIN4, SAP10, AT1G18735, KUP5, EEL, AT5G36960, YUC8, AT3G49820, SYP132, AT3G22450, BGL2,
AT3G30380, AT2G39170, AT5G37910, AT1G75460, BZR1, AT1G15740, AT5G41740, AT4G40000, AT4G16140, AOX1A, AT5G26990, CRT3, PAH1, WRKY12, CAD5, SP1L4, AT2G14850, AT4G01870, SIP1, TOR1, PRR9, AT1G09665, AT3G19274, ERF10, AT3G21945,
AT5G17233, AT4G32105, AT2G47560, SAMTL, NUDX15, AT3G51940, WRKY47, AT2G42940, ZAT6, AT4G36370, MEB2, AT3G55410, AT1G69470, PEX22, AT5G55290, AT5G09940, AT5G61830, ARP5, GIF3, AT1G21050, AT3G48800, AT5G50361, BBX27, PAKRP1, AT2G04400,
BBD1, AT3G60966, NUDX14, AT5G64710, AT5G41390, AT1G75060, AT1G29180, AT3G58060, TLL1, AT3G56050, AT1G07480, AT1G12570, AT1G73920, AT2G44320, AT5G51740, AT1G06200, AT1G71520, AT2G17500, AT4G23432, MPK7, AT1G03990, RPL23AA, AT5G24980, AT3G18215, AT5G53010,
FER2, AT1G61780, AT3G53600, AT2G42270, AT5G67410, AT3G03320, AT5G22730, AT2G01422, DFB, AT3G18210, AT1G67310, AT5G51370, AT3G61690, AT5G02021, AT1G67590, ABCD1, HAC1, AT4G26910, NYC1, AT5G58160, UGT75B2, AT3G60910, GLYI7, AT5G08580, PYL3,
SWI1, AT4G39630, DUF6, AT1G02990, FIB, ZIF1, AT1G65900, AT5G40600, PGLCT, AT3G30300, AT3G10185, AT5G59960, AT3G15357, AT4G17830, BLOS2, AT2G29510, AT1G74448, AT4G15140, UGT85A3, XERO1, HIS1-3, LOG3, AT5G65290, AT5G07310, AT5G66800,
UGT85A1, AT3G46540, RDM1, AT2G27500, ETFQO, AT5G55135, MIR169n, NAC025, AT5G18470, AT3G25715, AT3G60090, SOS5, SWEET4, AT3G62450, YLS5, NAI1, AT5G08075, LBD10, AT1G48430, IPK1, AT1G72210, AT5G37710, AT3G53250, AT1G48360, AT3G61010,
AT1G61065, AT1G09480, AT1G23140, AT1G14970, AT3G14172, AT5G43260, AT4G25390, AT5G02811, SMT2, iqd21, PP2-B11, UPL4, AT1G07440, FRS5, AT1G31710, AGP2, AT5G01734, MT1A, AT4G26820, EMB1303, AT1G52720, AT1G53110, BEH2, SYP52, EXPA2,
AT3G07350, DREB2B, RHD3, AT1G16022, AT3G09620, AT3G03590, AGL14, AT4G34480, APC3, AT5G15948, AT1G42440, AT5G28262, AT3G08640, AT2G07360, AT1G72030, AT1G77030, PRA8, BUB3.1, AT5G16420, AT1G06540, CRT1b, NF-YC2, PDX1.2, NADK2, PAA1,
AT1G06620, SSP4b, TSB2, SDS, MAKR4, NUDX25, AT5G61530, HMGB4, AGL92, AT1G80980, SNL6, JAZ3, AT3G59580, AT3G04360, PSBQA, JKD, TRZ1, AT1G33612, TT5, AT5G53710, IPMI2, AT5G67170, PMSR4, HEMC, CDF2,
SMO2-2, AT1G06923, ALDH3I1, BRH1, BUG22, AT1G05835, SSP4, AT1G09483, PRIN2, AT2G31010, SDF2, AT5G66080, AT1G12150, AT3G44716, AT1G10090, ABI5, AT3G54500, SHOT1, AT3G05440, AT2G45730, AT1G52325, ERCC1, AT1G19060, AT3G48070, AT2G16240,
AT1G21940, AT3G45310, MC7, AT2G19790, G3Pp4, KNU, PMH1, AT1G07210, LCAT3, HYR1, SAT32, AT1G56165, AT4G30500, PMD2, AT1G52342, GRH1, NET3C, AT5G47530, AT4G29410, AT3G50845, AT4G18255, CSP3, AT5G02580, NUA, LGT8,
AT2G03740, AT3G57890, TRFL6, AT1G23070, AT1G23120, WNK6, AT1G28540, AT1G56150, MIR164b, AT5G51890, AT2G22320, AT5G53810, TOPP3, AT5G64880, AT1G55240, AT3G50350, AT4G33970, BON3, AT5G08670, TIR1, AT3G57570, AT4G20040, VHA-E3, AT2G47780, AT3G27870,
AT3G56580, PP2CG1, NUDT21, AT2G36280, AT3G06760, LigB, WOX13, GSTU13, AT2G40200, AT2G33847, AT5G42440, MAF3, AT1G12030, AT4G31080, SDN2, ST2A, AT3G49810, MIPS2, AT1G12160, AT4G01671, AT2G34186, UVI4, AT3G61715, CYCD1;1, CRF6,
AT3G53390, NYE1, AT5G49120, AT4G21020, AOC2, PUB18, AT5G27920, TPS7, AT4G38670, AT3G28220, BBX9, ABCB14, AT1G53542, WRKY7, ALIS5, AT3G06780, FAP1, APTX, AT1G80990, CMT2, AT5G10010, AT1G15590, AT3G18360, AT3G10460, KAT2,
LP1, AT5G11680, AT4G25280, AT2G29180, AT1G61910, AT1G03180, GATA29, AT1G68400, MEE31, AT4G35200, AT5G65925, DGR1, At17.1, VIM1, MIOX1, SS3, EDA12, CRF2, TIFY7, AT1G73885, AT3G22275, KNAT4, AT4G01880, MYB56, CESA10,
AT2G21010, CYP702A3, CHX12, AT2G37240, BBX30, AT3G52110, AT4G11216, SAC9, AT5G41380, AT1G71090, SMAP2, AT5G51620, AT3G55640, RbcX1, AT1G61400, AT2G17360, AT3G19500, AT5G60000, AT5G50150, DIN11, RGP2, AT4G24090, AT5G15950, GBF1, AT3G50800,
AT5G65920, AT5G35580, AT1G11070, AT1G03820, SDH2-1, AT4G32080, ABIL1, RRF, ABCC2, AT5G40040, GSTF3, COR15B, AT1G54860, AT1G67860, ALPHA-SNAP2, AT3G46910, AT1G24330, AT5G06970, IAA30, PEX11D, Phox3, AT1G14010, AT1G18460, ALDH2C4, AT5G56070,
GolS2, AT5G04070, AT3G03620, AT4G26770, AT3G57880, AT1G64150, AT2G41160, ABCF2, P58IPK, AT2G02880, BMY3, AT1G75490, AT5G52530, UBC18, WRKY39, AT5G10070, TPR7, AT1G05170, EMB3135, WRI1, AT1G74510, SETH3, CO, AT1G53010, AT2G41400,
AT4G32272, BTS, AT5G47000, CYP71A20, RAD23A, AT3G06750, BRG3, AT4G34420, AT4G12432, ZFP7, EPC1, AT3G48515, AT5G64430, AT1G06610, AT1G15730, AT1G11480, AT2G41312, AT2G20515, VAT1, ATP-PRT2, AT2G23440, AT5G33399, HVA22D, AT1G35430, Hrd1B,
AT2G37585, AT2G46200, AT3G48550, U3B, AT4G33590, AT1G72500, APRL4, AT3G49307, PSAH2, AT1G78990, M10, AT4G33540, TT7, WAVH2, AT1G51400, TLP-3, PEPR1, AT4G25660, AT4G31115, AT2G29070, SHS1, AT3G53830, AT5G18450, ATP3, AT5G18250,
MIR156b, UGT76E1, AT1G68110, GolS1, AT1G30660, AT3G48810, AT3G02390, AT3G56350, HEMD, AT5G49680, AT5G05240, AT4G18692, MPPalpha, AT2G40310, AT1G26795, PSB27, PHO2, AT4G37895, AT1G79770, NdhU, AT4G03340, AT3G05130, AT1G70280, AT2G28780, AT1G19980,
LBD31, AT5G50230, AT5G54365, MIR167c, AT4G10940, AT4G02820, HAC12, AT1G02460, AT1G53800, CYP71A19, GPX5, DAW1, PIRL9, AT3G02320, AT3G10260, RAB28, ROC1, AT3G27968, AT4G16510, PUM5, AT3G09570, BAG7, ITPK1, CYP84A4, FBH3,
AT3G19030, APPR6, MEE15, MBD8, PAB1, AT4G17720, AT5G53380, AT2G33705, AT1G79630, AT2G38550, BGAL17, AT2G40460, PYL11, AT4G07666, ANTR2, CSLG2, smB, SAE2, AT5G55670, AT3G49796, AT2G21780, ALB3, AT1G29785, TPD1, SPT,
AT4G11570, AT1G11470, AT5G42092, PDH-E1 BETA, MIRO2, NAD-ME2, MAN7, AT1G12130, CYCT1;2, MTM1, EXPB2, FMO GS-OX3, AT3G03626, AT3G61420, KDTA, AT4G27930, AT1G69480, AT4G14900, AT2G30480, NPC6, AT3G54250, AT5G02220, AT3G61678, UGT78D2, AT4G32930,
AT2G42640, AT1G28530, AT3G08630, PSB28, AT1G79529, AT3G02468, AT3G28216, AT4G16155, HAE, HHP2, PDF1, RBL, ORTHL, AT5G18730, AT1G52950, AT5G49320, AT5G13770, ERF12, MIR168b, AT5G07360, AT3G51750, ABCG2, CIPK15, AT1G04320, AT5G43140,
AT1G24320, ECA4, AT1G51540, AT2G28140, NAC102, AT3G04470, AT2G23118, AT3G50337, MYB83, KAB1, AT5G13240, AT4G17453, AOR, AT2G14870, AT2G18540, SAG12, SAR1B, RABA4B, GAMMA-VPE, AT1G48405, BS14A, TPPI, UCP2, AT1G09870, UVI4-LIKE,
DPE1, AT3G54940, AT3G11770, HA11, AT4G39130, AT1G30260, BGLU5, AT3G02480, AT5G10920, AT2G46060, ZIP9, AT1G76878, AT2G44430, AT4G35589, AT3G13180, PSK4, AT1G26800, AT3G62160, MTACP-1, AT3G04250, ACR8, AT5G48530, AT3G60690, RABA2b, AT1G17570,
AT3G10595, NAC023, AT4G09500, TOPP7, YSL5, AT1G72100, ERD9, AT4G29090, CPR5, AT5G14011, AT5G19970, AT5G57123, AT1G64460, AT3G59200, PSAE-1, AT4G25719, CYP86A7, MIR847, AT3G22670, PAA2, SPD1, CNI1, HCF106, FBS3, B120,
ARF18, AT1G06120, AT5G44720, AT4G16190, AT5G56980, AT4G14310, AT5G62900, MIR861, AT5G05370, AT5G01740, MGP, AT5G21378, AT5G49610, PID, SAC8, FIM1, AT1G60610, NAC048, NAC032, ENODL11, GAPCP-2, ABCF1, AT1G65920, AT5G45280, AT4G21930,
COL5, AT5G08300, AT3G10330, AT2G46000, AT5G01200, AT3G24780, AT3G58440, CPSF73-II, OLEO1, GEX2, AT2G18193, AT4G14020, MYB122, SAUR26, HHP3, AT3G45450, UMAMIT40, SIP2, AT1G21770, AT3G10415, WIP1, AT2G45315, AT1G28007, TET14, AT3G55240,
PUB26, PQL3, ACHT1, GT72B1, AT1G79090, AT1G72190, AT5G22580, AT5G47900, RABA1i, MPK5, AT2G43140, ECIP1, AT4G17560, AT1G50220, AT5G08680, AT5G53570, AT1G09470, ABCB21, AT2G29020, CBL9, FLC, AT5G47380, PAO3, ALDH3H1, AT5G65370,
PGM3, G2484-1, CSLA11, AT1G47970, AT4G28564, AT3G61826, SWEET3, AT2G17600, AT2G33160, CAMBP25, RS40, NCED9, DWF4, AT1G74770, AT5G01990, AT2G42970, AT5G57790, AT1G07590, AT3G49540, AT3G08910, scpl16, TIFY10B, AT3G12850, AT2G41830, APE1,
AT3G05460, AT1G12990, AT5G52990, AT5G37070, AT3G52230, AT1G77780, RPS5B, MBD11, AT4G40011, AT5G24970, CSLG1, VAMP712, BZIP61, AT5G63380, AT1G03520, AT2G38820, SIZ1, AT5G61630, AT5G01320, AT2G45434, AT4G29930, AT2G37480, AT1G67785, AT5G60350, KLCR2,
AT2G28490, AT2G12190, AT1G67856, AT3G11930, PUCHI, AT1G65690, GATA12, RPAC43, AT3G20720, IAA20, AT1G15330, AT5G49140, AT2G46930, AT5G05480, TAF2, AT5G40340, AT3G61610, LCR60, CRR2, PLDEPSILON, BCAT3, IAA5, GPAT8, AT3G11405, AT1G70420,
AT3G54360, SS1, AT5G44590, AT1G77250, AT2G17590, AT3G16010, AT1G27990, AT5G65380, AT1G13230, AT2G31130, AT2G14800, AT5G13140, AT5G17040, GRF9, SUC1, AT1G07020, AT3G51360, AT5G04030, SAL1, AT1G11010, AT5G66580, AGL21, ACS7, AT1G04560, GLU1,
AT3G53370, AT2G17350, AT1G15290, PAO2, AT5G05965, BZIP60, AT5G65166, PPa4, AT5G17950, AT1G65120, AT4G37480, AT1G69330, PEN2, AT1G30300, AT2G40910, AT5G62130, AT5G39535, SYP73, AT5G54520, TAS3, AT1G52565, AT3G27970, AT1G77480, AT1G28395, AT4G00840,
ESE1, ARF16, AT5G01075, AT3G07260, WRKY42, AT5G26680, WRKY51, AT2G45910, MIR156h, MPC, AT3G19000, AT5G53720, ERF14, FLA10, GA1, DAR6, AT1G07500, AT3G49630, AT1G55175, AT4G16550, AT5G54970, AT5G07730, UBC16, AT5G55860, CAP1,
AT2G03810, MYB114, AT4G00810, RHD4, BAT5, AT3G06270, AT5G42740, AT3G59170, AT5G61520, AT4G33800, PUB19, ROT4, AT2G42950, TAR1, VTI1B, MBD7, AT3G54100, AT1G66553, ADK, WRKY8, AT1G74840, AT5G57300, AT2G05790, GAUT3, AT5G49560,
AT1G56460, AT1G06590, NF-YA2, GBF2, ERD14, AT1G77700, AT2G38544, AT4G01280, AT1G15175, PSAE-2, PYL2, AT5G10150, AT1G70650, CRF5, AT5G61820, AT5G15910, AT5G59080, PDE337, AT1G57600, AT1G64490, AT4G37850, AT5G66090, AT5G58090, AT5G33406, AT1G28680,
MYB12, TH1, VPS35A, TDP1, PDCB4, PRN, AT3G58220, QSOX1, AT4G23420, ATH13, LSM3B, LPR1, AT1G73480, AT1G09520, BGLU43, SZF1, AT3G21320, UNE7, CYP96A2, AT1G80245, IPT5, AT1G14020, MYB3, DWF5, DGR2,
MLP329, UGT73B5, AT3G46450, AT2G22590, AT2G38000, AT2G26511, AT1G11850, ATB' ALPHA, AT3G15700, AT2G21030, SWEET16, ARO2, UP6, NF-YB3, AT1G75760, AT3G15240, PIMT2, AT5G13900, IPT1, AT1G02350, AT5G53410, LEA18, BEH1, AT1G03610, AT2G30630,
AT3G49440, AT1G54095, AT3G56330, AT5G23890, PHS2, AT1G78140, CSTF77, LBD4, AT4G33980, GRF3, AT3G63233, AT4G14260, AT1G70270, AT1G14240, AT5G40750, AT2G37478, AT5G42950, AT1G78030, AT1G75050, MIR164c, AT4G11911, AT5G22970, MAPKKK17, AT4G35670, IMPL2,
ftsh10, BI1, AT3G05510, RTFL6, PUB24, AHG1, AT1G26771, NdhL, AT3G13770, AT5G49760, GSTL3, AT3G48510, KPL, AT1G64210, YUC10, EMB1270, AAH, PRORP2, TAPX, E1 ALPHA, AT5G10990, AT1G79780, AT1G05290, AT2G43480, AT3G15350,
AT2G34190, AT2G29660, PRA1.A2, EDA9, AT5G63087, RIC7, GSTU18, SRS4, PAO1, DDB1B, AT5G41460, AT1G78410, FBP, AT5G54340, AT2G44920, AT3G27400, RAD23C, AT5G43870, AT1G64470, ABR1, AT1G44180, MYB0, AT1G59860, AT5G50335, AT1G14220,
AT4G15470, AGL67, PSRP4, AT3G09690, AT2G41710, AT5G24155, RGP1, AT4G01860, AT3G21215, AT5G58930, AT3G17740, ADS1, AT2G28625, CSLG3, HL, AT4G36980, AT5G65950, AT3G27809, CRF3, AT3G31068, AT1G06990, ELP6, AT2G35208, PP2-B15, AT1G73860,
AT5G35525, GAUT7, AT4G14270, LACS8, AT5G53030, HCF244, AT1G80230, PSAT1, MEE65, AT5G04000, HMT3, AT1G46696, NTMC2T6.2, WOX4, AT4G24710, GAE3, AT5G16010, AT5G47180, MIR845a, AT1G26450, AT3G06895, AT2G37780, AT1G67020, LNG1, LHCA2,
AT1G79150, AT2G03470, AT3G18120, AT4G14300, SOL1, RNR2A, ALY2, SIG4, NHX3, AT3G07760, SWEET6, COL2, AT5G02420, MIF3, AT5G24830, GCL1, GPX8, PHL1, GEX3, AT4G32750, AT1G03687, SPO11-2, AT1G79520, RTFL16, AT5G38200,
OFP15, AT1G26690, AT2G42920, AT4G03200, AT5G63620, AT4G25260, AT1G78250, AT1G07175, UMAMIT24, AT1G24147, AT5G38400, AT3G07830, AT3G02315, AT2G47390, LON2, AT4G19430, OCT5, CCA1, AT2G47790, AT1G14755, TRP1, AT1G24060, BEH4, AT5G53220, AT3G22100,
AT3G03150, AT4G17718, cPT1, CH1, AT1G05350, HTA8, AT5G08510, MIPS3, SSI2, CRL, MSRB4, MFP1, AT2G44970, ATAF1, RPE, AT4G25580, AGL94, AT4G25930, AT3G14360, ALDH5F1, AT3G09000, CLPC1, LEA14, AT5G14130, NHO1,
NMD3, MBD13, PLS, AT1G21975, RRP41, EB1B, SEC, AT1G19070, XK-1, AT1G69800, CYP81H1, UGT85A5, AT4G01865, AT3G17750, AT1G76290, AT1G68670, NAC053, RHL2, AT4G33890, CYP71B23, AT4G23490, ftsh7, AT5G44730, AT4G21300, PUB25,
ATPMEPCRD, TPPG, AT2G44820, MYB77, AT5G49138, AT5G01881, AT5G42290, AT1G77420, MUR3, AAPT1, GLX1, TTN10, AT5G03285, AT3G06280, SK20, AT3G27420, AT5G20190, AT4G32620, AT4G19550, AT1G29290, AT3G61260, AT5G21940, PDIL1-3, AT4G29103, VSR1,
GFAT, AT3G49601, CLS, AT1G17330, AT1G69460, AT1G03740, GPAT7, IAR3, KMS2, UTR3, UTR1, AT2G42975, FHL, AT3G57540, AT1G72020, CAT7, AT1G78995, AT4G11985, MAML-4, AT4G07408, NP3, PSBR, PTAC17, ATGSTF13, MYB34,
AT1G36970, GulLO5, AT3G24130, AT1G80120, SWN, HSFA2, LBD41, SBPASE, AT3G12860, AT1G76570, AGL17, AT4G34380, NTMC2T5.2, AT3G56320, AT3G58180, CYP71B20, SCRL2, MYC2, AT1G15180, CLPB3, AT1G52710, AT1G64140, SEH, AT5G08090, AT5G05250,
AT3G61920, AT5G28500, AT1G33290, MIR447c, AT1G67360, ARLA1C, AT5G15430, ABCG25, CSDP1, AT5G05220, ACYB-2, AT1G55230, SQP2, MIR164a, AT5G17795, AT1G07470, AT5G15265, AT5G01850, ERS, AT4G39985, SHH1, AT3G09470, IQD31, AT2G42150, AT5G40250,
AT1G09500, AT1G25240, KEA2, AT3G14330, AT4G39986, RKP, AT1G16740, ORA47, AT1G67792, LpxA, AT4G18540, UGP1, AT5G15853, AT5G18460, RD20, HAT14, AT2G25450, NFU1, AT5G18320, STE14A, AT3G14890, AT4G14290, PRA7, AT2G36053, AT1G74290,
AT5G60930, YSL7, BETA-TIP, AT1G48440, MYB73, SK21, SUC2, AT2G46535, AT3G26750, AT2G29170, SHM3, AT5G50360, TSPO, AT2G34620, AT2G45685, AT3G04930, ML4, AT1G30630, RNEE/G, AT2G12875, PP2CA, AT3G50751, GR1, SKIP1, AT2G39240,
AT2G39860, GPAT2, AT3G03890, AT3G59440, AT2G39851, ATBRXL2, AT1G06135, AT5G63500, EIF3B-2, RPT1A, AT3G21470, RARE1, SAG20, LGT9, AT3G13880, AT1G01500, PSBTN, CYCP2;1, AFP3, PI4K GAMMA 4, CYP81D6, AT1G72760, AT5G16410, MSRB5, AT1G71530,
CAX3, AT2G27410, AT5G58150, AT1G14205, AT4G32920, DAU1, AT1G52855, AT5G38780, AT5G48130, AT1G70020, KAI2, AT5G16200, SHV3, LAX3, AT5G38960, AT4G21105, AT1G53790, AT2G20480, AT3G11120, AT5G16500, MYB19, AT5G54300, AT3G54802, MAPKKK19, AT1G02660,
AT5G15750, RKD5, AT2G25330, AT3G07030, AT1G24580, AT5G16375, AT5G44310, EIF4G, AT5G03320, AT1G72580, FBW2, CYSA, MLO4, ACS11, ABCG7, AT1G64142, TAS3b, AT1G74780, TKI1, CW9, AT5G37900, AT3G09490, AT2G43120, RGLG3, AT4G24480,
NOP10, AT4G12340, FER4, AT3G18362, AT4G25386, MIPS1, AT2G05753, PBRP, AT2G32415, GLDP1, RPA, AT3G63210, ABCG35, AT1G68620, UMAMIT11, RLP26, AT1G23110, FAF1, AT1G55530, AT5G22490, PLDP2, AT5G67460, GH9B8, AT5G59330, GA3OX2,
EPS1, LHCA4, EXPA20, TCP14, TRFL5, AT5G21960, AT5G13920, AT4G36700, NF-YA9, COL4, AT1G72250, CHL, LSF1, AT1G09750, WOX12, AT5G10080, AT1G12630, SLD1, AT5G01260, SYN2, AAE17, AT1G26930, AT3G15534, NAC3, AT4G09432,
TAF14, AT3G14340, AT2G31820, AT5G12980, AT5G46417, FD4, RAP2.10, AT1G15770, APEM9, AT4G25433, AT4G16500, AT2G36630, AT4G35110, AT3G09500, AT1G50000, AT1G52220, AT1G02670, PIL2, OEP6, AT5G48060, AT1G18900, PDIL1-1, AT4G39952, AtS40-3, BHLH100,
AT5G61345, FAR1, HB17, BGAL16, AT4G08039, AT1G65110, AT4G18150, EMB3126, AT4G00030, AT5G53540, AT1G77093, AT1G27330, AT1G73350, AT1G77800, AT1G55365, ARL2, GSTU1, AT5G51055, IAA11, HCEF1, NG1, KINESIN-12B, LEA4-5, AT5G03990, AT5G10740,
PDS1, HRB1, AT4G21926, ECP63, AT1G03030, AT2G36632, HOG1, UNE1, SUC5, AT3G08762, DGD1, AT1G79300, ASG4, MKK5, AT5G26600, AT5G04090, AT1G14940, UBP13, AT3G45730, GPX6, RR5, AQI, AT5G08110, AT1G04540, DABB1,
AT4G02360, GA2OX4, HKL3, FRO3, HB26, AT2G18090, WIP3, LOG4, AT1G01240, PUP16, BGLU18, AT2G46520, AT3G02100, SDG40, AT1G11020, MIR169m, AT1G35290, ALG3, RTFL15, TRFL2, AT3G62380, AT1G65500, AT5G57785, AT4G10780, AT1G32760,
SNF7.1, AT1G71695, AT4G39404, AT5G42960, MIR447b, AT1G28390, AT1G56130, IPK2a, LCR76, ERD2, AT3G15251, ABCB23, AT3G19035, AT3G22510, AT4G35850, AT3G03350, RSZ21, AT1G80865, U49.1, AT4G38060, AT3G08990, AT3G63070, AT1G69340, AT3G06868, AT1G57540,
AT4G21910, AT5G21100, AT1G13755, PDC2, EXO70H4, AT5G16140, AT3G13227, HVA22B, BT1, PIF7, SFH12, AT4G04690, AT5G23350, AT5G12930, AT5G01849, AT5G54370, AT3G56210, AT5G09560, AT4G11910, AT4G01883, CYP81D11, ACR6, AT1G27700, AT4G27415, GGT1,
AT2G23100, AT4G10480, AT5G60560, AT1G27595, AT2G36885, AT3G29305, AT2G25890, AT3G59780, AT5G16090, AT5G13760, AT5G55180, AT1G27461, PHYB, AT5G02730, ABCG38, MDAR1, POR C, AT1G15170, AT2G24700, DFR, LUL1, AT1G21680, GSL1, IPT7, ABCC14,
AT5G51340, AT3G21600, XTH7, rps15ae, AT3G15250, AT5G03204, PP2-A15, NDPK1, AT3G08930, SAUR36, CYP97B3, AT1G66760, HMGB1, AT3G51000, NodGS, AT1G19320, AT2G34150, AT3G05160, AT3G51470, AT3G47341, NIT3, LHCB6, ATL4, AT5G42591, TPPH,
AT2G44330, UMAMIT23, AT5G64870, RBL3, FDH, CBL10, AT2G37880, AT2G25780, AT4G16660, AT5G37350, UGT75B1, AT1G25420, AT3G45230, AT1G30640, UGT71B8, CAX7, AT2G39270, AT3G15280, AT4G40070, SETH2, emb1692, AT3G55780, bZIP3, AIB, AT3G19340
